Organism: Homo sapiens
Source: Enrichr library PFOCR Pathways 2023
Set type: genes read from a pathway figure of a published paper
Resource: https://pfocr.wikipathways.org/

Genes (12):
AR C5 CASP3 CASP9 CGAS CST1 CXCL9 IL21 IRF3 STAT3 STAT4 TCN1

Gene set: PMC6038710 F3
Study: PMC6038710
